GO term: neurotransmitter receptor transport, endosome to plasma membrane
Species: Mus musculus
Database: Gene Ontology annotations
Description: The directed movement of neurotransmitter receptor from the endosome to the plasma membrane in transport vesicles.
Identifier: GO:0099639
Parent terms: is a neurotransmitter receptor transport to plasma membrane; is a endosome to plasma membrane protein transport
Child terms with annotated genes: neurotransmitter receptor transport, endosome to postsynaptic membrane (9)
Aspect: biological process
Evidence codes: IEA electronic annotation; IMP mutant phenotype; ISO sequence orthology

Genes annotated directly (2):
- Myo5b (myosin VB): involved in, ISO
- Vps35 (VPS35 retromer complex component): involved in, IMP (has input Drd1; positively regulates G protein-coupled dopamine receptor signaling pathway) PMID:27460146; IEA; ISO

Further genes annotated to more specific terms (8):
Rab8a, Grip1, Scrib, Vamp4, Rab11a, Grip2, Lrrc7, Nsg1
